phosphatidylcholine phospholipase C activity
Xenopus laevis, Gene Ontology annotations

Catalysis of the reaction: a 1,2-diacyl-sn-glycero-3-phosphocholine + H2O = a 1,2-diacyl-sn-glycerol + H+ + phosphocholine.

Identifier: GO:0034480
Synonyms: phosphatidylcholine phospholipase C-type activity; phospholipase C, acting on phosphatidylcholine
Parent terms: is a C-type glycerophospholipase activity
Aspect: molecular function
Evidence codes: IEA electronic annotation

Genes annotated directly (1):
- smpd1.L (sphingomyelin phosphodiesterase 1 L homeolog): enables, IEA
